negative regulation of sequestering of calcium ion (GO:0051283)
Danio rerio, FishEnrichr library GO Biological Process 2018

Set type: genes annotated to a Gene Ontology biological process

Genes (14):
itpr3 ryk ryr1b htr2cl1 opn4 ryr3 ryr1a ryr2b wnt5b itpr1b htr2cl2 htr2aa itpr2 htr2ab
